microRNA set: MGST1
Species: Homo sapiens
Database: miEAA, NPInter mature

microRNAs (71):
- hsa-miR-105-3p
- hsa-miR-106a-3p
- hsa-miR-106b-3p
- hsa-miR-1178-3p
- hsa-miR-1185-5p
- hsa-miR-1256
- hsa-miR-1267
- hsa-miR-1271-3p
- hsa-miR-1271-5p
- hsa-miR-129-5p
- hsa-miR-1298-5p
- hsa-miR-130a-3p
- hsa-miR-130b-3p
- hsa-miR-135b-5p
- hsa-miR-154-3p
- hsa-miR-155-3p
- hsa-miR-182-3p
- hsa-miR-186-3p
- hsa-miR-19b-1-5p
- hsa-miR-200b-5p
- hsa-miR-200c-3p
- hsa-miR-204-5p
- hsa-miR-2054
- hsa-miR-20b-3p
- hsa-miR-211-5p
- hsa-miR-2117
- hsa-miR-26b-3p
- hsa-miR-299-3p
- hsa-miR-301a-3p
- hsa-miR-301b-3p
- hsa-miR-3064-3p
- hsa-miR-3184-3p
- hsa-miR-3190-5p
- hsa-miR-3193
- hsa-miR-340-3p
- hsa-miR-3529-5p
- hsa-miR-3666
- hsa-miR-369-3p
- hsa-miR-370-3p
- hsa-miR-375-3p
- hsa-miR-379-3p
- hsa-miR-380-3p
- hsa-miR-382-5p
- hsa-miR-409-5p
- hsa-miR-412-3p
- hsa-miR-423-5p
- hsa-miR-424-3p
- hsa-miR-4272
- hsa-miR-4279
- hsa-miR-429
- hsa-miR-4295
- hsa-miR-452-3p
- hsa-miR-454-3p
- hsa-miR-488-3p
- hsa-miR-519d-3p
- hsa-miR-522-3p
- hsa-miR-526b-3p
- hsa-miR-548l
- hsa-miR-553
- hsa-miR-576-3p
- hsa-miR-578
- hsa-miR-629-3p
- hsa-miR-630
- hsa-miR-652-3p
- hsa-miR-664a-3p
- hsa-miR-665
- hsa-miR-760
- hsa-miR-877-3p
- hsa-miR-93-3p
- hsa-miR-96-3p
- hsa-miR-96-5p
